# Hyperparathyroidism primary

Organism: Homo sapiens
Source: Enrichr library Rare Diseases AutoRIF Gene Lists
Set type: genes associated with a disease
Resource: https://amp.pharm.mssm.edu/geneshot/

Genes (106):
- VIT (vitrin)
- CDKN2A (cyclin dependent kinase inhibitor 2A)
- FGF23 (fibroblast growth factor 23)
- JUND (JunD proto-oncogene, AP-1 transcription factor subunit)
- TGFB1 (transforming growth factor beta 1)
- VDR (vitamin D receptor)
- GDA (guanine deaminase)
- ADM (adrenomedullin)
- CASR (calcium sensing receptor)
- FAS (Fas cell surface death receptor)
- HIC1 (HIC ZBTB transcriptional repressor 1)
- BAD (BCL2 associated agonist of cell death)
- CAD (carbamoyl-phosphate synthetase 2, aspartate transcarbamylase, and dihydroorotase)
- MKI67 (marker of proliferation Ki-67)
- KL (klotho)
- GLA (galactosidase alpha)
- GHRH (growth hormone releasing hormone)
- REN (renin)
- AGA (aspartylglucosaminidase)
- APC (APC regulator of Wnt signaling pathway)
- PTHLH (parathyroid hormone like hormone)
- RHO (rhodopsin)
- NSF (N-ethylmaleimide sensitive factor, vesicle fusing ATPase)
- TF (transferrin)
- CGA (glycoprotein hormones, alpha polypeptide)
- MAL (mal, T cell differentiation protein (MAL blood group))
- GNA11 (G protein subunit alpha 11)
- CYP19A1 (cytochrome P450 family 19 subfamily A member 1)
- FGF2 (fibroblast growth factor 2)
- SPARC (secreted protein acidic and cysteine rich)
- ARC (activity regulated cytoskeleton associated protein)
- GAN (gigaxonin)
- IGF1 (insulin like growth factor 1)
- POMC (proopiomelanocortin)
- PRL (prolactin)
- TNF (tumor necrosis factor)
- NPS (neuropeptide S)
- PRKAR1A (protein kinase cAMP-dependent type I regulatory subunit alpha)
- PTH1R (parathyroid hormone 1 receptor)
- CD4 (CD4 molecule)
- C6 (complement C6)
- PCNA (proliferating cell nuclear antigen)
- STRADA (STE20 related adaptor alpha)
- CYP24A1 (cytochrome P450 family 24 subfamily A member 1)
- KY (kyphoscoliosis peptidase)
- KIT (KIT proto-oncogene, receptor tyrosine kinase)
- TNFRSF11B (TNF receptor superfamily member 11b)
- NODAL (nodal growth differentiation factor)
- PIGA (phosphatidylinositol glycan anchor biosynthesis class A)
- MYC (MYC proto-oncogene, bHLH transcription factor)
- ANG (angiogenin)
- RB1 (RB transcriptional corepressor 1)
- WT1 (WT1 transcription factor)
- VEGFA (vascular endothelial growth factor A)
- RUNX2 (RUNX family transcription factor 2)
- EPO (erythropoietin)
- CTNNB1 (catenin beta 1)
- AP2S1 (adaptor related protein complex 2 subunit sigma 1)
- CDKN1A (cyclin dependent kinase inhibitor 1A)
- EZH2 (enhancer of zeste 2 polycomb repressive complex 2 subunit)
- SOST (sclerostin)
- CYP27B1 (cytochrome P450 family 27 subfamily B member 1)
- AIP (AHR interacting HSP90 co-chaperone)
- RET (ret proto-oncogene)
- BCR (BCR activator of RhoGEF and GTPase)
- SRI (sorcin)
- ACE (angiotensin I converting enzyme)
- PTH (parathyroid hormone)
- DBP (D-box binding PAR bZIP transcription factor)
- NF1 (neurofibromin 1)
- CDKN2C (cyclin dependent kinase inhibitor 2C)
- LRP5 (LDL receptor related protein 5)
- PTGS2 (prostaglandin-endoperoxide synthase 2)
- MSC (musculin)
- CRP (C-reactive protein)
- STH (saitohin)
- EGFR (epidermal growth factor receptor)
- TRH (thyrotropin releasing hormone)
- TNFSF11 (TNF superfamily member 11)
- TNFRSF11A (TNF receptor superfamily member 11a)
- COIL (coilin)
- TYR (tyrosinase)
- HP (haptoglobin)
- POLE (DNA polymerase epsilon, catalytic subunit)
- MIP (major intrinsic protein of lens fiber)
- NMS (neuromedin S)
- DKK1 (dickkopf Wnt signaling pathway inhibitor 1)
- TG (thyroglobulin)
- PTS (6-pyruvoyltetrahydropterin synthase)
- CDC73 (cell division cycle 73)
- GCM2 (GCM transcription factor 2)
- CDKN1B (cyclin dependent kinase inhibitor 1B)
- MEN1 (menin 1)
- CEACAM5 (CEA cell adhesion molecule 5)
- CHGA (chromogranin A)
- ITCH (itchy E3 ubiquitin protein ligase)
- MARCO (macrophage receptor with collagenous structure)
- STRAP (serine/threonine kinase receptor associated protein)
- VHL (von Hippel-Lindau tumor suppressor)
- HBA1 (hemoglobin subunit alpha 1)
- PHEX (phosphate regulating endopeptidase X-linked)
- CFP (complement factor properdin)
- POR (cytochrome p450 oxidoreductase)
- CA2 (carbonic anhydrase 2)
- C2 (complement C2)
- CCND1 (cyclin D1)
